paraventricular nucleus, lateral part
Mus musculus, Enrichr library Allen Brain Atlas

Set type: genes expressed above or below the brain average in a brain structure
Resource: http://www.brain-map.org/

Up-regulated or higher (301):
Abat, Acadsb, Adam30, Adcy7, Adgrg1, Adra2a, Aimp1, Aldh18a1, Aldoc, Alk, Alpk3, Amhr2, Anapc4, Ankrd2, Ankrd34a, Ankrd9, Ap4m1, Hap1, Arhgap27, Arhgef15, Arl10, Arvcf, Asb4, Ascl2, Ate1,
Atoh1, Baiap3, Bex4, Blcap, Bmper, Brd1, Bysl, C12ORF10, C16ORF52, C19ORF52, C20ORF194, C20ORF27, C2ORF47, C4ORF33, C5ORF42, C7ORF43, Calcr, Capza1, Ccl24, Cct4, Cct5, Cd180, Cd200, Cd99l2, Cdc7,
Cdh4, Cdk5rap3, Cdkn2c, Chrm5, Cib2, Cish, Cmas, Col2a1, Colec11, Cpsf4, Crybg2, Cryzl1, Ctxn2, Cybb, Cyp1a1, Dapl1, Dars2, Ddx55, Des, Dock6, Donson, Dpysl2, Drc10, Dync2h1, Dync2li1,
Ece2, Ecel1, Eef2kmt, Eid2b, Epm2aip1, Epo, Erg, Erp29, Esyt3, Exoc3l2, Fah, FAM127C, Fam53c, Fbxo10, Fbxo17, Fbxo3, Fezf1, Fhl1, Fmnl3, Fxyd6, Gabrg1, Gabrq, Gad1, Gad2, Gal,
Galns, Galnt1, Galr1, Get1, Gnai2, Gnb3, Gpc3, Gpld1, Gpr101, Gpr17, Gpr50, Gps1, Gpx3, Gramd1a, Grb10, Grem1, Grin3a, Gtf2i, Ngb, Hcrt, Hdac11, Hip1r, Hnrnpd, Hoxa10, Hspe1,
Ifit1, Igfbpl1, Il27ra, Isl1, Itga10, Itgad, Itgb6, Itih3, KIAA0930, KIAA1024L, Klhdc10, Lgals8, Lin28b, Lin9, LOC102288414, LOC728392, Lrrc15, Ly96, Maged1, Magel2, Mapt, Marco, Mboat7, Mcfd2, Mesd,
Mknk1, Mospd2, Mpv17l2, Msh4, Mtif2, Mttp, Mtx2, N4bp1, Naa20, Nags, Ndn, Nemp2, Nenf, Nipal3, Nipal4, Nkain2, Nmrk1, Nnat, Nol3, Nova1, Nr5a1, Nrsn2, Ormdl1, Ormdl3, Otp,
Oxt, Pacc1, Pak1ip1, Parm1, Parp8, Pcdh17, Pcdh8, Pcsk1, Pcsk1n, Pcyox1, Pdgfra, Pdxk, Peg10, Pfdn2, Pfdn5, Pgam1, Pgrmc1, Phf13, Phospho2, Pigl, Pik3ip1, Pkd1l1, Pmch, Pnma8b, Pnoc,
Podxl2, Poldip3, Polr1d, Prmt2, Prpsap2, Psme1, Psmg1, Ptch1, Rab27b, Ralb, Rassf1, Rbm6, Rcn1, Rd3, Rev3l, Rexo2, Rfc5, Rhbdd2, Rimklb, Ring1, Rit2, Rpl14, Rpl35a, Rpl3l, Rps12,
Rps15, Rps25, Rps26, Rps27a, Rps7, Rrp7a, RSPH3, Rtl3, Rtl5, Rxfp3, S100a13, Sdha, Selp, Senp7, Shmt1, Six3, Slc1a4, Slc32a1, Slc8a3, Spcs2, Spint2, Ssr1, Ssr4, Sst, Stard3nl,
Stk31, Syce3, Sypl2, Tacr3, Taok2, Tbc1d10c, Tent5a, Tex22, Thsd1, Timp2, Tll2, Tlr9, Tmem145, Tmem150b, Tmem183a, Tmem89, Tmx1, Tmx4, Top3a, Tpo, Tra2b, Trh, Trhr, Trim66, Trip6,
Tro, Tsn, Tubg2, Tubgcp3, Txndc5, Uqcrc1, Usp11, Usp27x, Usp29, Vat1l, Vps28, Wdr6, Wfdc5, Wnt16, Wsb1, Xirp2, Xpc, Xrra1, Yod1, Zbtb5, Zcchc12, Zdbf2, Zhx2, Zmym5, ZNF483,
ZNF519

Down-regulated or lower (300):
Ybx2, Dnm2, Sucnr1, Med26, Fam171a2, Gphb5, Nudt6, Lrp4, Cby2, Tktl2, Asgr1, Wrn, Cybrd1, Paqr9, Diablo, Gpr18, Bdkrb2, Rpia, Dna2, Nup214, Dnai1, Fbxo27, Itgb4, Hectd3, S100a14,
Dusp12, Chlsn, Tg, Mfrp, Psd4, Snx17, Usp44, Pno1, Fam149b, Or1m1, Hk3, Shisal2b, Fbxo24, Mettl4, Hoxa6, Ahdc1, C11ORF86, Psenen, Mc1r, Smad6, Oxa1l, Sgpp2, A4gnt, Spic, Serpind1,
KIAA1522, Mybphl, Cstf1, Ccdc157, Ikzf5, Syt8, Gna13, Dolk, Il31ra, Ncf1, Ndufaf4, Pde6a, Pbk, Smad3, Hes2, Ubxn8, LOC101928761, Irak4, Mesp1, Slc22a12, Prkag1, Cpxcr1, Areg, Harbi1, Csf3,
Slc25a46, Zar1, Usp25, Stard13, Irf4, Zc3h4, Oaz3, Vma12, ZNF438, Tbp, Zfand2b, Mix23, Tmem232, Elovl2, Epha2, C6ORF211, Mapk14, Ptcd3, Ang, Psmg2, Glt1d1, Prrg2, Tubd1, Lyg1, Prickle3,
FAM90A1, Parp10, Crybb2, Zmym1, Hmgcl, Aadacl4, Mdfic, Pxmp4, C11ORF88, Slco4a1, Katnip, Sntn, Soat1, Hspb1, Acot4, Crem, Mmp8, Actr6, Ppargc1b, Cdc42bpg, Adat2, G6pc2, Apoa4, Il10ra, F7,
Ccl19, Satl1, Plekhg5, Gbp6, Zdhhc3, Lsr, Tiprl, Actn4, Ascc1, KIAA0196, Egln3, Etfb, Lrguk, Nudt22, Cflar, Fbxo46, Ubac1, C12ORF42, Kcnn1, Zfp770, Adora1, Nox1, Kif9, C1ORF53, C3,
Eif5b, Lrba, Cdcp1, Cpa2, Cfap251, Ift46, Sctr, Tmed6, St3gal6, Fsip1, Ccne1, Ppp1r14d, Star, Wdr27, Hepacam2, Il13, Cdkn3, Eaf1, Osm, Herpud2, C19ORF67, Unc50, Gpkow, TCTE3, Slc37a2,
Arl13b, Dio3, Cox18, Cyb5d2, Lrrc10b, Pate2, Sgms2, Mageb18, Banf2, Polr1f, Fut2, Fcmr, Rbpj, Atp8b3, Padi1, Mllt10, Ube3b, Slc37a4, C10ORF107, Pex26, Adgrg3, Tmem238, Aste1, Rpf1, Kctd6,
Garin5b, Spata1, Tbxa2r, CYP4A11, Trim6, Pcgf3, Ambn, Btbd2, Apol8, Rhbdf2, Trim33, Gmppb, Rdm1, Nlrp2, Mapk13, Ipp, Ppp4r3b, Camp, Kank2, Cenpo, Pofut4, Fhip1a, Pomt1, Carns1, Myh13,
KIAA2018, Gpx7, Gpx6, Rasef, Poll, Clec16a, Necap2, Ccr3, Ptchd3, Gpr157, Nt5c1a, Cfl2, Neto2, C8b, Arhgef19, Mrps2, Pkib, Pck1, Blm, Lrrc39, Dppa2, Manbal, Man1c1, Ofd1, Pcyt1a, Rspo4,
Tmed5, Pop7, Pop5, C17ORF97, Pabir2, Mlx, Ankrd12, Otop1, Heph, Izumo3, Ldlrad3, Cpb1, Fcna, Sun2, Pigo, Otc, Alg1, Erbb2, Igsf3, Gpr150, Mfsd8, Supt7l, Man2a1, Igfbp6, Mlxipl,
Nkiras2, Adam11, Hyal2, Ifngr2, Faf1, Ccno, Mthfd1l, Tmem239, F2rl3, Ccr9, Lzic, Myo5b, Bhlha9, Lrrtm3, Abca1, Slain2, Rgs1, C8ORF59, Fam3b, Reep4, Ift20, Ttll6, Ints5, Nek3
